regulation of establishment or maintenance of cell polarity (GO:0032878)
Caenorhabditis elegans, WormEnrichr library GO Biological Process AutoRIF

Set type: genes linked to the term through PubMed papers that mention both

Genes (99):
- aak-2 (5'-AMP-activated protein kinase catalytic subunit alpha-2)
- abi-1 (SH3 domain-containing protein)
- acs-22 (Very long-chain fatty acid transport protein;long-chain-fatty-acid--CoA ligase)
- ajm-1 (Apical junction molecule;Apical junction molecule ajm-1)
- anc-1 (Calponin-homology (CH) domain-containing protein;KASH domain-containing protein;Nuclear anchorage protein 1)
- ani-1 (Anillin-like protein 1)
- ani-2 (Anillin-like protein 2)
- arp-6 (Actin-like protein C08B11.6)
- bicd-1 (Protein bicaudal D homolog)
- cah-6 (Carbonic anhydrase)
- cdc-42 (Cell division control protein 42 homolog)
- ced-10 (Ras-related protein ced-10)
- chin-1 (Chimerin 2)
- clec-60 (VWFA domain-containing protein)
- clec-87 (C-type lectin domain-containing protein 87)
- cls-2 (Protein CLASP-2;TOG domain-containing protein)
- cls-3 (Protein CLASP-3)
- daf-16 (Forkhead box protein O)
- dgn-1 (Dystroglycan 1)
- dig-1 (Mesocentin)
- dlc-1 (Dynein light chain 1, cytoplasmic)
- dlg-1 (Disks large homolog 1)
- dpy-28 (Condensin complex subunit 1)
- dyn-1 (Dynamin)
- egal-1 (Egalitarian protein homolog)
- egl-15 (Myoblast growth factor receptor egl-15;receptor protein-tyrosine kinase)
- egl-17 (uncharacterized protein)
- egl-18 (Putative transcription factor egl-18)
- eif-3.C (Eukaryotic translation initiation factor 3 subunit C)
- elt-6 (Transcription factor elt-6)
- erm-1 (Moesin/ezrin/radixin homolog 1)
- F46C5.9 (WD_REPEATS_REGION domain-containing protein)
- gex-2 (Cytoplasmic FMR1-interacting protein homolog)
- gex-3 (Membrane-associated protein gex-3)
- gsk-3 (Glycogen synthase kinase-3)
- him-8 (C2H2-type domain-containing protein)
- his-24 (Histone 24)
- hpl-2 (Chromobox protein homolog hpl-2)
- hsp-16.2 (Heat shock protein hsp-16.2;SHSP domain-containing protein)
- htp-3 (HORMA domain-containing protein)
- idhg-1 (Isocitrate dehydrogenase)
- ifb-2 (Intermediate filament protein ifb-2)
- ifc-2 (IF rod domain-containing protein;Intermediate Filament, C;Intermediate filament protein ifc-2)
- ifo-1 (Intermediate Filament Organize)
- iscu-1 (NIF system FeS cluster assembly NifU N-terminal domain-containing protein)
- kin-18 (Serine/threonine-protein kinase SULU)
- let-413 (PDZ domain-containing protein;Protein Scribble homolog let-413)
- let-502 (Rho-associated protein kinase let-502)
- lgl-1 (Lethal giant larvae homologue 2 domain-containing protein)
- lig-4 (DNA ligase IV)
- lin-14 (Protein lin-14)
- lin-39 (Homeobox protein lin-39)
- lin-46 (MoeA N-terminal and linker domain-containing protein)
- lis-1 (Lissencephaly-1 homolog)
- lit-1 (Serine/threonine kinase NLK)
- lys-7 (Lysozyme-like protein 7)
- mbk-2 (Dual specificity tyrosine-phosphorylation-regulated kinase mbk-2)
- mdh-2 (Malate dehydrogenase, mitochondrial)
- mes-2 (Histone-lysine N-methyltransferase mes-2)
- mex-5 (Zinc finger protein mex-5)
- mex-6 (Zinc finger protein mex-6)
- mrck-1 (Serine/threonine-protein kinase mrck-1;non-specific serine/threonine protein kinase)
- nmy-2 (Myosin-11)
- nop-1 (Pseudocleavage protein nop-1)
- nud-2 (Protein nud-2)
- pac-1 (GTPase-activating protein pac-1;PH domain-containing protein;Rho-GAP domain-containing protein)
- par-3 (PDZ domain-containing protein;Partitioning defective protein 3)
- par-5 (14-3-3 domain-containing protein;14-3-3-like protein 1)
- par-6 (Partitioning defective protein 6)
- pat-10 (EF-hand domain-containing protein)
- pax-3 (Paired box protein 3 homolog)
- pept-1 (Peptide transporter family 1)
- pfn-1 (Profilin-1)
- pkc-3 (Protein kinase C-like 3)
- plk-1 (Serine/threonine-protein kinase plk-1)
- plk-2 (Serine/threonine-protein kinase plk-2)
- plr-1 (putative E3 ubiquitin-protein ligase plr-1)
- pmk-2 (Mitogen-activated protein kinase pmk-2;mitogen-activated protein kinase)
- rack-1 (Small ribosomal subunit protein RACK1)
- rbbp-5 (Retinoblastoma-binding protein homolog 5)
- rha-2 (Putative ATP-dependent RNA helicase rha-2)
- rho-1 (Ras-like GTP-binding protein rhoA)
- ric-8 (Chaperone ric-8;Synembryn;Synembryn-A)
- rnf-1 (RING-type domain-containing protein)
- set-1 (Histone-lysine N-methyltransferase set-1;SET domain-containing protein)
- sptf-3 (Specificity protein transcription factor 3)
- strd-1 (STE20-related kinase adapter protein strd-1)
- sun-1 (Sun domain-containing protein 1)
- tba-1 (Tubulin alpha chain)
- unc-34 (VASP tetramerization domain-containing protein;VASP_tetra domain-containing protein;WH1 domain-containing protein)
- unc-53 (Adapter protein unc-53;Calponin-homology (CH) domain-containing protein)
- unc-73 (CRAL-TRIO domain-containing protein;DH domain-containing protein;Rho guanine nucleotide exchange factor 26;Triple functional domain protein)
- unc-83 (KASH domain-containing protein;Nuclear migration protein unc-83)
- vrk-1 (Serine/threonine-protein kinase VRK1)
- wapl-1 (WAPL domain-containing protein;Wings apart-like protein homolog 1)
- wdr-5.1 (WD repeat-containing protein wdr-5.1)
- wrm-1 (Armadillo repeat-containing protein wrm-1)
- wve-1 (WH2 domain-containing protein;Wiskott-Aldrich syndrome protein family member)
- zyg-12 (Zygote defective protein 12)
